Organism: Homo sapiens
Source: Harmonizome dataset CTD Gene-Chemical Interactions
Set type: chemical
Association: gene-chemical associations by manual literature curation
Measurement: association by literature curation

Genes (10):
APEX1, CAT, GCLC, GCLM, GSTA1, HMOX1, KEAP1, NFE2L2, NQO1, SULT2A1

Gene list: Benzoquinones
A quinone that is a cyclohexadiene which is substituted by two oxo groups. (Chemical Entities of Biological Interest Ontology, CHEBI_22729)
Link: http://ctdbase.org/detail.go?type=chem&acc=D016227
